GO term: GINS complex
Species: Sus scrofa
Database: Gene Ontology annotations
Description: A heterotetrameric protein complex that associates with replication origins, where it is required for the initiation of DNA replication, and with replication forks.
Identifier: GO:0000811
Synonyms: Go, Ichi, Ni and San complex
Parent terms: is a DNA replication preinitiation complex; part of nuclear chromosome
Aspect: cellular component
Evidence codes: IBA biological aspect of ancestor; IEA electronic annotation

Genes annotated directly (5):
- GINS1 (GINS complex subunit 1): part of, IEA; IBA
- GINS2 (GINS complex subunit 2): part of, IBA; IEA
- GINS3 (GINS complex subunit 3): part of, IEA
- GINS4 (GINS complex subunit 4): part of, IBA; IEA
- SLC5A8 (solute carrier family 5 member 8): part of, IEA
